Transcription factor: SP2 (Sp2 transcription factor) (part 2 of 7)
Species: Homo sapiens
Database: UniBind robust binding sites
Method: ChIP-seq peaks with a well-placed motif match, within 1000 bases of a transcription start site; from most of the collection's experiments

Genes with a site, most supported first, continued:
SEMA6C, ENSG00000289288, LYSMD1, ENSG00000163156, VPS72, ZNF687, ZNF687-AS1, CGN, TUFT1, AL365436.2, SNX27, TDRKH, TDRKH-AS1, THEM4, S100A4, S100A2, CHTOP, ENSG00000271853, AL162258.2, SNAPIN, INTS3, DENND4B, ENSG00000289935, CRTC2, RAB13,
ENSG00000285641, RPS27, TPM3, UBAP2L, LTAP1, HAX1, ATP8B2, UBE2Q1, KCNN3, PMVK, AL451085.1, PYGO2, ENSG00000271380, ADAM15, EFNA4, EFNA4-EFNA3, SLC50A1, MTX1, FDPS, RUSC1, RUSC1-AS1, ASH1L, ASH1L-AS1, DAP3, YY1AP1,
ENSG00000203761, RIT1, KHDC4, SSR2, LOC105371729, PMF1, PMF1-BGLAP, MIR9-1HG, IQGAP3, METTL25B, ISG20L2, MRPL24, ARHGEF11, TAGLN2, IGSF9, KCNJ10, IGSF8, PEA15, PEX19, F11R, USF1, ENSG00000289121, PFDN2, NIT1, USP21,
AL590714.1, B4GALT3, NDUFS2, ENSG00000289141, AL592295.4, AL592295.5, UHMK1, UAP1, ENSG00000259788, NUF2, RGS5, LOC127814295, MGST3, POGK, TADA1, CREG1, TIPRL, SFT2D2, ATP1B1, BLZF1, NME7, SCYL3, FMO4, PRRC2C, VAMP4,
METTL13, KLHL20, DARS2, CENPL, ZBTB37, GAS5, RC3H1, RC3H1-DT, RABGAP1L, RABGAP1L-DT, MRPS14, Y_RNA, COP1, ENSG00000236021, BRINP2, RASAL2, RASAL2-AS1, FAM20B, ABL2, SOAT1, AXDND1, TOR1AIP1, AL353708.3, CEP350, AL353708.1,
QSOX1, LHX4, XPR1, IER5, ENSG00000289589, GLUL, RGS16, DHX9, ENSG00000287808, SMG7, SMG7-AS1, RGL1, ARPC5, SWT1, TRMT1L, TPR, ODR4, RGS2, GLRX2, CDC73, NEK7, ZNF281, DDX59, DDX59-AS1, KIF21B,
AL358473.1, CSRP1, CSRP1-AS1, LMOD1, UBE2T, PPP1R12B, ENSG00000228288, AC098934.4, KLHL12, ADIPOR1, CYB5R1, PPFIA4, BTG2, BTG2-DT, MDM4, CDK18, ELK4, NUCKS1, RASSF5, EIF2D, PFKFB2, YOD1, CR1L, CD46P1, CD46,
ENSG00000203709, C1orf74, RCOR3, LINC00467, ENSG00000287033, DTL, INTS7, NSL1, TATDN3, FLVCR1, FLVCR1-DT, VASH2, RPS6KC1, CENPF, IARS2, HLX, HLX-AS1, ENSG00000289142, BROX, AIDA, TLR5, LOC124904522, FBXO28, DEGS1, CNIH4,
WDR26, DNAH14, SDE2, ENSG00000289341, H3-3A, ACBD3, PARP1, SNAP47, JMJD4, LOC105373289, ARF1, C1orf35, MRPL55, GUK1, OBSCN-AS1, TRIM11, AL139288.1, RNF187, ENSG00000279306, RNA5SP18, CCSAP, ABCB10, PGBD5, LOC124904544, FAM89A,
DISC1, SIPA1L2, NTPCR, MAP3K21, KCNK1, ENSG00000289305, B3GALNT2, LYST, NID1, HEATR1, OPN3, CHML, AL133390.1, EXO1, ENSG00000288723, ADSS2, DESI2, COX20, BX323046.2, HNRNPU, BX323046.1, DRC8, TFB2M, CNST, ZNF670-ZNF695,
ZNF670, ZNF496, SH3BP5L, MIR3124, TASOR2, PRKCQ, PRKCQ-AS1, KIN, ATP5F1C, GATA3-AS1, UPF2, CDNF, HSPA14, MSANTD7, DCLRE1C, MEIG1, NMT2, RSU1, LOC105376435, TRDMT1, NSUN6, ARL5B, DNAJC1, ENKUR, THNSL1,
PDSS1, SELENOOLP, ENSG00000279212, ABI1, MASTL, YME1L1, ACBD5, RAB18, WAC, ENSG00000254635, BAMBI, ZNF438, AL359546.1, LOC124906892, ARHGAP12, KIF5B, EPC1, ITGB1, ITGB1-DT, CUL2, CREM, AL392046.1, CCNY, ENSG00000271335, LOC441666,
HNRNPF, ENSG00000230555, ZNF487, ZNF239, RASSF4, TMEM72-AS1, AL353801.3, DEPP1, MARCHF8, ZFAND4, NCOA4, ZNF488, ERCC6, C10orf53, OGDHL, CSTF2T, CISD1, UBE2D1, ANK3, CDK1, RTKN2, NRBF2, JMJD1C, HERC4, HNRNPH3,
PBLD, DNA2, SLC25A16, CCAR1, KIFBP, VPS26A, HK1, TACR2, AIFM2, TYSND1, SAR1A, PPA1, LRRC20, EIF4EBP2, PALD1, UNC5B, PSAP, ASCC1, ANAPC16, DDIT4, DDIT4-AS1, DNAJB12, DNAJC9, DNAJC9-AS1, MRPS16,
ENSG00000227540, ANXA7, PPP3CB, PPP3CB-AS1, CHCHD1, ENSG00000288823, NDST2, ENSG00000272916, ADK, SAMD8, VDAC2, ENSG00000272692, AC010997.5, RPS24, PPIF, ZCCHC24, TMEM254, ENSG00000230091, GHITM, CCSER2, AL844892.2, WAPL, WAPL-DT, MINPP1, MIR4678,
ENSG00000286445, PTEN, LIPA, TNKS2, TNKS2-DT, FGFBP3-AS1, HHEX, CEP55, FRA10AC1, TBC1D12, PAWRP1, SORBS1, CCNJ, ENTPD1-AS1, TLL2, FRAT2, ENSG00000225850, ZDHHC16, EXOSC1, MMS19, UBTD1, HOGA1, ENSG00000249967, AVPI1, R3HCC1L,
COX15, CUTC, ENSG00000285932, CHUK, ENSG00000227492, BLOC1S2, SCD, ENSG00000231188, OLMALINC, ENSG00000289301, MRPL43, TWNK, SFXN3, PDZD7, KAZALD1, KAZALD1-DT, TLX1, TLX1NB, BTRC, NPM3, ARMH3, PPRC1, NOLC1, NFKB2, FBXL15,
SUFU, TRIM8, ARL3, SFXN2, TAF5, STN1, SFR1, CFAP43, GSTO2, MIR4482, CFAP58, CFAP58-DT, ADD3, ADD3-AS1, MXI1, SMNDC1, DUSP5, TCF7L2, CCDC186, MIR2110, PDZD8, FAM204A, LINC00867, CACUL1, EIF3A,
ENSG00000289126, PRDX3, TIAL1, MCMBP, SEC23IP, WDR11, WDR11-DT, FGFR2, C10orf88, PSTK, IKZF5, ACADSB, CHST15, OAT, AL731577.2, ENSG00000289280, CTBP2, EDRF1, EDRF1-DT, AL158835.2, PTPRE, MKI67, C10orf143, GLRX3, BNIP3,
STK32C, INPP5A, TUBGCP2, ZNF511, ZNF511-PRAP1, ECHS1, PAOX, MTG1, BET1L, RIC8A, SIRT3, PSMD13, HRAS, RASSF7, LMNTD2, TALDO1, CEND1, SLC25A22, PIDD1, RPLP2, TSPAN4, TOLLIP, TOLLIP-DT, BRSK2, CD81,
CD81-AS1, TSSC4, KCNQ1, TRPM5, ART5, RHOG, STIM1, STIM1-AS1, AC090587.2, TRIM21, ENSG00000291144, TRIM5, FHIP1B, CNGA4, SMPD1, TRIM3, ARFIP2, TIMM10B, ENSG00000283977, MRPL17, ZNF214, NLRP14, PPFIBP2, SYT9-AS1, EIF3F,
STK33, TRIM66, RPL27A, DENND2B, AKIP1, TMEM41B, IPO7, WEE1, SWAP70, RNF141, IRAG1-AS1, CTR9, EIF4G2, LOC101928053, MICAL2, TEAD1, BTBD10, AC021269.3, PSMA1, C11orf58, RPS13, PIK3C2A, KCNJ11, SERGEF, SAAL1,
ENSG00000255254, HPS5, GTF2H1, LDHA, TSG101, ENSG00000289499, UEVLD, SPTY2D1, TMEM86A, E2F8, PRMT3, SVIP, AC006299.1, LIN7C, BDNF-AS, KIF18A, METTL15, ARL14EP, ARL14EP-DT, DNAJC24, DCDC1, RCN1, EIF3M, DEPDC7, TCP11L1,
CSTF3, CSTF3-DT, C11orf91, CD59, FBXO3, LINC02722, ABTB2, PDHX, APIP, TTC17, AC087276.2, HSD17B12, CD82, TP53I11, ENSG00000254427, SLC35C1, CRY2, AC116021.1, ENSG00000289990, DGKZ, ATG13, HARBI1, ZNF408, ARHGAP1, CKAP5,
LRP4-AS1, DDB2, NR1H3, MADD, SLC39A13, SLC39A13-AS1, CELF1, PTPMT1, KBTBD4, NDUFS3, MTCH2, NUP160, CNOT12, AP000781.1, CLP1, MED19, TMX2, TMX2-CTNND1, SELENOH, ENSG00000254732, LPXN, ZFP91, ENSG00000255073, GLYATL1, FAM111B,
ENSG00000289635, OSBP, PATL1, AP000640.1, CCDC86, AP000777.2, TMEM132A, ENSG00000256196, VPS37C, CPSF7, SDHAF2, ENSG00000256591, SYT7, FADS2, FADS1, FADS3, FTH1, ENSG00000279491, AHNAK, AP001363.2, TUT1, ENSG00000255508, MTA2, ROM1, EML3,
B3GAT3, INTS5, BSCL2, HNRNPUL2-BSCL2, POLR2G, TAF6L, AP001160.2, TMEM179B, AP001160.3, TMEM223, MIR6514, NXF1, SLC3A2, SNHG1, SNORD25, SNORD27, SNORD26, ATL3, RTN3, SPINDOC, MARK2, RCOR2, NAA40, TRPT1, NUDT22,
DNAJC4, FKBP2, LOC114841035, ESRRA, MIR7155, LINC02724, MAP4K2, MEN1, EHD1, ATG2A, SNX15, SAC3D1, CDCA5, ZFPL1, VPS51, TM7SF2, AP003068.1, ZNHIT2, AP003068.3, ENSG00000278952, MRPL49, FAU, CDC42EP2, LOC105369344, ENSG00000289883,
MALAT1, SCYL1, LTBP3, ZNRD2, ENSG00000260233, ENSG00000290026, MAP3K11, SIPA1, RELA, RELA-DT, KAT5, EFEMP2, CCDC85B, FOSL1, BANF1, EIF1AD, SF3B2, KLC2, LOC124902694, RAB1B, AP001107.3, SLC29A2, PELI3, BBS1, RBM4,
RBM4B, TOP6BL, SPTBN2, RCE1, LRFN4, KDM2A, ANKRD13D, SSH3, AP001885.2, RAD9A, PPP1CA, CORO1B, TMEM134, GSTP1, NDUFV1, NDUFV1-DT, NUDT8, UNC93B1, CHKA, ENSG00000255236, C11orf24, LOC105369363, TESMIN, IGHMBP2, MRPL21,
TPCN2, MYEOV, LTO1, PPFIA1, ENSG00000289074, CTTN, ENSG00000246889, FAM86C1P, ENSG00000291186, RNF121, XNDC1N, XNDC1N-ZNF705EP-ALG1L9P, NUMA1, LRRC51, LRTOMT, LAMTOR1, ARAP1, STARD10, ATG16L2, ENSG00000285693, FCHSD2, RELT, FAM168A, PLEKHB1, MRPL48,
C2CD3, PPME1, PGM2L1, AP001085.1, MIR548AL, LIPT2, LIPT2-AS1, POLD3, SPCS2, XRRA1, NEU3, GDPD5, DGAT2, DGAT2-DT, THAP12, GVQW3, EMSY, TSKU, CAPN5, AQP11, ALG8, KCTD21-AS1, USP35, KCTD21, PRCP,
TMEM126A, CREBZF, SYTL2, PICALM, HIKESHI, TMEM135, CTSC, LOC101929174, CEP295, TAF1D, BKGD, ENSG00000284057, MED17, PANX1, MRE11, ANKRD49, FUT4, ENSG00000245552, SESN3, MTMR2, CEP126, YAP1, YAP1-DT, DCUN1D5, ACAT1,
AP002433.1, C11orf65, DDX10, SIK2, CFAP68, FDXACB1, ENSG00000258529, DLAT, TTC12, TTC12-DT, CADM1, BUD13, BUD13-DT, ZPR1, SIDT2, PCSK7, RNF214, IL10RA, UBE4A, KMT2A, CENATAC, ENSG00000255121, RPS25, TRAPPC4, ENSG00000283704,
SLC37A4, HYOU1, VPS11, LOC124902769, H2AX, DPAGT1, C2CD2L, CBL, TBCEL, SC5D, BSX, FYRD1, SPA17, SIAE, NRGN, MSANTD2, MSANTD2-AS1, ROBO3, CHEK1, ENSG00000288907, RPUSD4, SIRAL1, FOXRED1, SRPRA, DCPS,
TIRAP-AS1, ETS1, MIR6090, NFRKB, ADAMTS15, AP000911.1, ACAD8, THYN1, KDM5A, CCDC77, WNK1, ADIPOR2, DCP1B, AC005342.1, FKBP4, ENSG00000256030, FOXM1, RHNO1, TEAD4, TSPAN9, PARP11, TIGAR, GAPDH, IFFO1, NOP2,
ING4, AC125494.1, ZNF384, ENSG00000289303, COPS7A, AC125494.3, ENSG00000288814, MLF2, P3H3, LRRC23, ENSG00000111671, RPL13P5, PTPN6, CLSTN3, AC018653.3, PEX5, AC018653.1, M6PR, LOC105369728, ENSG00000291107, GABARAPL1, LRP6, BORCS5, LOH12CR2, CREBL2,
APOLD1, GPRC5A, EMP1, ATF7IP, ENSG00000244573, ENSG00000290040, H4C16, EPS8, STRAP, DERA, PYROXD1, LDHB, ENSG00000285854, CMAS, C2CD5, ENSG00000250166, ETNK1, ETNK1-DT, DNAI7, ETFRF1, AC087239.1, ENSG00000289928, ITPR2, INTS13, FGFR1OP2,
MED21, STK38L, CCDC91, AC022364.1, ERGIC2, IPO8, AC012673.1, CAPRIN2, LINC00941, AC010198.1, DDX11, DDX11-AS1, ETFBKMT, AMN1, AMN1-AS1, FGD4, DNM1L, ALG10, SLC2A13, GXYLT1, PPHLN1, ZCRB1, ADAMTS20, PUS7L, IRAK4,
TWF1, ENSG00000289046, SLC38A2, RPAP3, ENSG00000257433, RAPGEF3, SENP1, PFKM, ZNF641, AC090115.1, ARF3, ENSG00000272822, PRKAG1, KMT2D, RHEBL1, ENSG00000258017, TUBA1B, TUBA1C, ENSG00000258101, ENSG00000291295, C1QL4, SPATS2, KCNH3, AC020612.4, MCRS1,
PRPF40B, NCKAP5L, BCDIN3D-AS1, BCDIN3D, CERS5, LIMA1, LARP4, ATF1, SLC11A2, CSRNP2, TFCP2, SLC4A8, SLC4A8-AS1, ACVR1B, TAMALIN, NR4A1, KRT8, KRT18, EIF4B, TNS2-AS1, CSAD, ZNF740, SLC61A1, ESPL1, PRR13,
ENSG00000257379, MAP3K12, CALCOCO1, HOXC13, ENSG00000273046, LINC02381, CBX5, CD63, CD63-AS1, GDF11, PYM1, CDK2, PMEL, AC025162.1, IKZF4, PA2G4, ZC3H10, ESYT1, AC034102.6, MYL6B, COQ10A, ENSG00000144785, CNPY2, PAN2, TIMELESS,
GLS2, ENSG00000285528, BAZ2A, PTGES3, LRP1, R3HDM2, R3HDM2-DT, DCTN2, PIP4K2C, ENSG00000287908, AGAP2-AS1, METTL1, EEF1AKMT3, ENSG00000257921, CTDSP2, LRIG3, LRIG3-DT, MON2, MIRLET7IHG, AC048341.2, RXYLT1, SRGAP1, XPOT, TBK1, TBC1D30,
GNS, ENSG00000288591, LEMD3, LOC124902953, LLPH, LLPH-DT, HELB, NUP107, LOC100507250, SLC35E3, MDM2, CPM, YEATS4, FRS2, CCT2, MIR3913-1, MIR3913-2, KCNMB4, RAB21, TBC1D15, ATXN7L3B, AC025257.1, GLIPR1L2, KRR1, NAP1L1,
OSBPL8, ENSG00000257526, CSRP2, AC124784.1, SYT1, PPP1R12A, PPP1R12A-AS1, ALX1, RLIG1, TMTC3, CEP290, ENSG00000139323, ATP2B1, ATP2B1-AS1, BTG1, ENSG00000245904, UBE2N, CEP83, CEP83-DT, NDUFA12, LINC02453, APAF1, IKBIP, BLTP3B, BLTP3B-DT,
UTP20, ARL1, GNPTAB, NT5DC3, ENSG00000257327, HCFC2, GLT8D2, NFYB, TXNRD1, NOPCHAP1, ALDH1L2, WASHC4, C12orf75, TCP11L2, POLR3B, RIC8B, ENSG00000257545, TMEM263, CRY1, AC078929.1, ABTB3, PWP1, PRDM4, CORO1C, SVOP,
ENSG00000279630, KCTD10, UBE3B, FAM222A, TCHP, C12orf76, ARPC3, GPN3, FAM216A, VPS29, RAD9B, ENSG00000278993, PPTC7, TCTN1, PPP1CC, PHETA1, LINC02356, SH2B3, ALDH2, ERP29, TMEM116, HECTD4, PTPN11, SLC8B1, PLBD2,
SDSL, RBM19, TBX3, LINC00173, ENSG00000290033, FBXW8, FBXO21, KSR2, RFC5, PEBP1, PRKAB1, PRKAB1-AS1, RAB35, RAB35-AS1, RPLP0, PXN-AS1, PXN, COX6A1, ENSG00000111780, DYNLL1, NRAV, UNC119B, ACADS, SPPL3, ENSG00000286493,
P2RX4, CAMKK2, ANAPC5, ORAI1, ENSG00000286586, TMEM120B, PSMD9, ENSG00000256950, AC069503.4, MLXIP, DIABLO, VPS33A, ENSG00000256861, ZCCHC8, AC127002.2, DENR, VPS37B, ABCB9, OGFOD2, ENSG00000256028, ARL6IP4, SBNO1, SBNO1-AS1, MIR8072, RILPL2,
SNRNP35, TMED2, ENSG00000247373, DDX55, NCOR2, SCARB1, DHX37, AACS, ULK1, PUS1, ENSG00000255992, EP400, EP400P1, NOC4L, DDX51, AC138466.1, LINC02361, ENSG00000256943, FBRSL1, AC131212.1, PXMP2, POLE, ENSG00000256632, ZNF84, ZNF84-DT,
ZNF140, ZNF891, ZNF10, ENSG00000256825, ZNF268, CRYL1, IFT88, LOC105370103, SAP18, LOC124900339, LOC101928764, MIPEPP3, MICU2, SACS, TNFRSF19, CPAP, MTMR6, NUP58, AL590787.1, CDK8, RPL21, ENSG00000234772, ENSG00000275294, MTIF3, ENSG00000289827,
POMP, ENSG00000289569, HMGB1, USPL1, HSPH1, FRY, AL138708.1, BRCA2, ZAR1L, SERTM1, EXOSC8, SUPT20H, FREM2, PROSER1, NHLRC3, COG6, FOXO1, MRPS31, WBP4, AKAP11, TPT1, ENSG00000170919, SLC25A30, ENSG00000251015, ZC3H13,
CPB2-AS1, LCP1, LRRC63, SUCLA2, CDADC1, ENSG00000288743, RCBTB1, EBPL, KPNA3, AL136301.1, SPRYD7, INTS6, INTS6-AS1, WDFY2, CKAP2, CKAP2-DT, SUGT1, SUGT1-DT, ENSG00000288765, TDRD3, PCDH9, BORA, MZT1, DIS3, PIBF1,
COMMD6, FBXL3, MYCBP2-AS1, AC001226.1, SLAIN1, MIR3665, OBI1, NDFIP2, NDFIP2-AS1, MIR17HG, TGDS, ENSG00000260992, TM9SF2, ENSG00000280734, PCCA, ENSG00000274605, BIVM, POGLUT2, BIVM-ERCC5, ERCC5, AL162497.1, CARS2, ANKRD10, AL442128.2, F10,
PCID2, CUL4A, CDC16, UPF3A, CHAMP1, PARP2, AL355075.4, RPPH1, TEP1, ZNF219, METTL3, DAD1, LRP10, HAUS4, MIR4707, PSMB5, ACIN1, C14orf119, HOMEZ, BCL2L2, PPP1R3E, BCL2L2-PABPN1, PABPN1, NGDN, DHRS4,
DHRS4-AS1, NRL, PCK2, DCAF11, PSME1, RNF31, PSME2, ENSG00000259529, IRF9, IPO4, AL136295.17, TM9SF1, ENSG00000288820, CHMP4A, ENSG00000254692, MDP1, ENSG00000260669, GMPR2, NEDD8, NEDD8-MDP1, TINF2, ENSG00000289979, DHRS1, NOP9, NOVA1,
NOVA1-DT, FOXG1, G2E3, SCFD1, EAPP, SNX6, BAZ1A, BAZ1A-AS1, SRP54, ENSG00000258704, ENSG00000151327, PPP2R3C, PRORP, ENSG00000258790, PSMA6, BRMS1L, AL162311.3, MBIP, AL132857.1, NKX2-1, ENSG00000253563, ENSG00000257520, PAX9, SEC23A, SEC23A-AS1,
PNN, PNN-AS1, FBXO33, LOC105370460, KLHL28, TOGARAM1, PRPF39, PRPF39-DT, MIS18BP1, RPS29, LRR1, RPL36AL, MGAT2, DNAAF2, ARF6, VCPKMT, L2HGDH, DMAC2L, TRIM9, FRMD6, ENSG00000258537, NID2, PSMC6, STYX, BMP4,
GMFB, CGRRF1, GCH1, SOCS4, WDHD1, MAPK1IP1L, FBXO34, FBXO34-AS1, AP5M1, EXOC5, ARMH4, ACTR10, PSMA3, ARID4A, PSMA3-AS1, TIMM9, KIAA0586, DAAM1, JKAMP, L3HYPDH, LRRC9, AL133299.1, MNAT1, TRMT5, SLC38A6,
HIF1A, ENSG00000258777, SNAPC1, PALS1, ATP6V1D, EIF2S1, PIGH, VTI1B, ZFYVE26, EXD2, SRSF5, SMOC1, MED6, SIPA1L1, DCAF4, ZFYVE1, RBM25, ENSG00000258813, PSEN1, PTGR2, ENSG00000258653, ABCD4, FCF1, AREL1, YLPM1,
DLST, TMED10, AL691403.2, AF111167.1, ENSG00000289340, ENSG00000259687, IFT43, GPATCH2L, AC016526.4, ANGEL1, TMEM63C, AHSA1, VIPAS39, SNW1, SLIRP-OT1, GTF2A1, GTF2A1-AS1, ZC3H14, FOXN3, EFCAB11, ENSG00000259053, NRDE2, ENSG00000275198, CALM1, LINC02321,
PPP4R3A, CPSF2, NDUFB1, LGMN, GOLGA5, OTUB2, DDX24, IFI27L1, DICER1, DICER1-AS1, ATG2B, GSKIP, AK7, VRK1, CYP46A1, YY1, ENSG00000289049, HSP90AA1, WDR20, MOK, ANKRD9, MIR4309, MARK3, TRMT61A, ENSG00000260285,
BAG5, COA8, ENSG00000256500, PPP1R13B, PPP1R13B-DT, MIR4710, AHNAK2, CLBA1, CDCA4, BRF1, PACS2, TEX22, NIPA2, AQR, DPH6, DPH6-DT, SPRED1, BMF, INAFM2, CHST14, CCDC32, RAD51, RAD51-AS1, RMDN3, GCHFR,
DNAJC17, ZFYVE19, VPS18, CHAC1, EXD1, CHP1, OIP5, NUSAP1, RTF1, RPAP1, LOC105370791, MAPKBP1, PLA2G4E-AS1, VPS39, ENSG00000261002, TMEM87A, GANC, SNAP23, HAUS2, LRRC57, ENSG00000285942, STARD9, CCNDBP1, AC068724.1, LOC124903478,
MAPDA, LCMT2, TUBGCP4, ZSCAN29, MAP1A, PDIA3, CATSPER2P1, ELL3, SERF2, SERINC4, HYPK, GOLM2, ENSG00000289277, CTDSPL2, ENSG00000259595, AC051619.7, BLOC1S6, ENSG00000260170, GALK2, COPS2, ENSG00000259467, DTWD1, FAM227B, USP8, SPPL2A,
MYO5C, ATOSA, ENSG00000287500, CCPG1, PIERCE2, TCF12, ENSG00000285253, TCF12-DT, POLR2M, ADAM10, ENSG00000286897, MINDY2, MINDY2-DT, CCNB2, GTF2A2, BNIP2, ENSG00000259238, ANXA2, ICE2, RORA-AS1, LACTB, RPS27L, RAB8B, HERC1, SNX1,
SNX22, CSNK1G1, TRIP4, OAZ2, PIF1, PLEKHO2, ENSG00000249240, SPG21, AC013553.3, PARP16, RAB11A, TIPIN, MAP2K1, SNAPC5, MIR4512, ZWILCH, RPL4, SMAD6, MAP2K5, MAP2K5-DT, PIAS1, CLN6, ENSG00000260007, FEM1B, ENSG00000260657,
ANP32A, KIF23, KIF23-AS1, ENSG00000245750, ENSG00000259215, MYO9A, SENP8, PKM, PARP6, ENSG00000261423, ADPGK, ADPGK-AS1, NPTN, SEMA7A, UBL7, UBL7-DT, ARID3B, EDC3, ULK3, FAM219B, COX5A, PRMT2IP, MAN2C1, ENSG00000260274, SIN3A,
SNUPN, IMP3, AC105020.6, ENSG00000246877, LOC101929408, FBXO22, ETFA, ISL2, SCAPER, HMG20A, PEAK1, CIB2, IDH3A, SKIC8, AC090607.5, IREB2, CHRNB4, MORF4L1, MTHFS, AC015871.7, ST20-MTHFS, ENSG00000288604, ZFAND6, FAH, MESD,
TLNRD1, ENSG00000277782, CFAP161, MEX3B, EFL1, SAXO2, RPS17, ENSG00000278013, ENSG00000284803, C15orf40, ENSG00000260608, ENSG00000288850, WDR73, SEC11A, MFGE8, POLG, POLG-DT, WDR93, PEX11A, SEMA4B, GDPGP1, CIB1, ENSG00000284626, TTLL13, ENSG00000261147,
NGRN, ENSG00000275674, IQGAP1, UNC45A, HDDC3, RCCD1, ENSG00000258384, VPS33B, VPS33B-DT, AC068831.6, ENSG00000284946, AC106028.2, ENSG00000272888, ENSG00000288872, CHD2, MIR3175, RGMA, FAM169BP, SYNM, ENSG00000259475, LYSMD4, ADAMTS17, LINS1, ASB7, CHSY1,
SELENOS, TM2D3, ENSG00000289028, TARS3, MPG, NPRL3, FAM234A, AXIN1, MCRIP2, METRN, ANTKMT, CIAO3, LMF1, UNKL, UNKL-AS1, TELO2, CRAMP1, IFT140, RPS2, ENSG00000255198, ENSG00000255513, SNORA78, TBL3, ENSG00000277602, NTHL1,
TSC2, RAB26, MLST8, E4F1, ECI1, RNPS1, ENSG00000260778, ABCA3, ABCA17P, TEDC2, ENSG00000260874, ATP6V0C, ENSG00000259784, AMDHD2, CEMP1, MIR3178, ENSG00000215154, LOC652276, ENSG00000260565, ELOB, AC092117.1, FLYWCH1, KREMEN2, PAQR4, PKMYT1,
AC004233.1, LOC124900372, ZSCAN10, LOC124903629, ZNF200, LINC00921, ENSG00000290183, ZNF263, TIGD7, ZNF75A, AC025283.2, ENSG00000263212, SLX4, TRAP1, LOC105371062, LINC01569, HMOX2, NMRAL1, CDIP1, ZNF500, UBN1, GLYR1, SEC14L5, ALG1, EEF2KMT,
AC026458.2, METTL22, ENSG00000140650, TMEM186, CARHSP1, CARHSP1-DT, CLEC16A, SOCS1, TXNDC11, GSPT1, CPPED1, BFAR, CEP20, RPS15A, ARL6IP1, ENSG00000260342, KNOP1, IQCK, THUMPD1, REXO5, ERI2, LYRM1, DCUN1D3, MOSMO, AC092119.3,
EEF2K, POLR3E, GGA2, UBFD1, EARS2, PLK1, RBBP6, ARHGAP17, LINC02175, ZKSCAN2, ZKSCAN2-DT, XPO6, CLN3, ENSG00000261832, RABEP2, CDIPT, CDIPTOSP, AC120114.2, SEZ6L2, ASPHD1, KCTD13, ENSG00000247735, TMEM219, TAOK2, HIRIP3,
INO80E, LOC112694756, ALDOA, AC093512.1, MAPK3, CORO1A, CD2BP2, ENSG00000260219, ZNF771, ZNF768, ENSG00000278922, ZNF747, ZNF747-DT, ENSG00000261459, ZNF688, AC002310.2, ZNF689, ENSG00000289491, ENSG00000288983, PRR14, SRCAP, SRCAP-AS1, PHKG2, RNF40, CFAP119,
CTF1, FBXL19, FBXL19-AS1, ORAI3, ENSG00000261487, SETD1A, AC135048.3, STX4, KAT8, AC135050.5, FUS, ARMC5, AC026471.1, TGFB1I1, ENSG00000280132, RUSF1, RUSF1-DT, HDIP1, GPT2, DNAJA2, DNAJA2-DT, PHKB, ITFG1, LONP2, CBLN1,
SYNAGE, CNEP1R1, TENT4B, CHD9, AKTIP, IRX3, NUP93, NUP93-DT, ARL2BP, CIAPIN1, COQ9, USB1, ZNF319, CFAP263, SETD6, ENSG00000289004, TK2, AC010542.4, CIAO2B, CES2, NOL3, E2F4, FBXL9P, TMEM208, FHOD1,
LRRC36, KCTD19, ATP6V0D1, ATP6V0D1-DT, CTCF, LOC100505942, ACD, PARD6A, TSNAXIP1, RANBP10, EDC4, NRN1L, PSMB10, ENSG00000261884, SLC12A4, DPEP2, NFATC3, AC020978.4, SLC7A6OS, PRMT7, SMPD3, AC099521.3, CDH3, CDH3-AS1, UTP4,
CHTF8, DERPC, PDF, NIP7, COG8, NFAT5, MIR1538, NQO1, NQO1-DT, EXOSC6, AARS1, DDX19B, DDX19A, DDX19A-DT, ST3GAL2, VAC14, ZNF23, ENSG00000247324, ATXN1L, IST1, PSMD7, PSMD7-DT, GLG1, TMEM231, ADAT1,
KARS1, ENSG00000166848, MON1B, WWOX, CMC2, CENPN, ENSG00000286221, C16orf46, ENSG00000245059, GAN, ENSG00000289067, HSBP1, CDH13-AS2, ENSG00000288849, MBTPS1, ENSG00000260018, CRISPLD2, ZDHHC7, KIAA0513, ENSG00000289551, IRF8, MTHFSD, FLJ30679, FOXC2, C16orf95,
C16orf95-DT, MAP1LC3B, KLHDC4, BANP, ZFPM1, MIR5189, ZC3H18, ENSG00000289151, CYBA, SNAI3, APRT, GALNS, TRAPPC2L, SLC22A31, CHMP1A, SPATA33, CDK10, LINC02166, SPATA2L, VPS9D1-AS1, ZNF276, FANCA, TCF25, DRC4, URAHP,
CRK, INPP5K, PITPNA-AS1, PRPF8, AC130343.2, WDR81, MIR22HG, RPA1, SMYD4, DPH1, OVCA2, AC090617.10, MIR212, MIR132, SMG6, SRR, SGSM2, CLUH, AC005696.1, EMC6, TAX1BP3, CAMKK1, ANKFY1, UBE2G1, SPNS2,
ENSG00000229782, MYBBP1A, MED11, AC091153.4, PLD2, MINK1, RNF167, SLC25A11, ENSG00000262678, KIF1C, INCA1, RABEP1, NUP88, RPAIN, C1QBP, SMIM48, TXNDC17, KIAA0753, LOC122526780, MED31, C17orf100, SLC16A13, DVL2, GABARAP, ENSG00000279641,
SLC2A4, GPS2, NEURL4, ENSG00000224647, KCTD11, PLSCR3, NLGN2, TMEM256, ENSG00000262481, TMEM102, ZBTB4, ENSG00000181222, MPDU1, MPDU1-AS1, SHBG, SAT2, ATP1B2, WRAP53, DNAH2, ENSG00000288748, ENSG00000288929, CYB5D1, NAA38, RNF227, CNTROB,
TRAPPC1, AURKB, RANGRF, KRABD2, AC135178.4, NDEL1, MYH10, CFAP52, STX8, USP43, AC118755.2, ZNF18, ENSG00000289910, MAP2K4, RPL21P122, MYOCD, HS3ST3A1, COX10, COX10-DT, TEKT3, ADORA2B, PIGL, ZNF624, AC098850.2, PLD6,
MED9, PEMT, DRG2, SMCR8, TOP3A, SHMT1, PRPSAP2, AC124066.1, ALDH3A2, AKAP10, SPECC1, USP22, DHRS7B, TMEM11, TMEM11-DT, ENSG00000289453, SARM1, UNC119, ALDOC, SPAG5, ENSG00000227543, BLTP2, SUPT6H, SDF2, PROCA1,
RPL23A, SNORD42B, FAM222B, ERAL1, FLOT2, AC024267.6, PHF12, TAOK1, AC068025.1, MIR4523, TP53I13, ENSG00000290082, CORO6, AC104564.2, CRLF3, ATAD5, RAB11FIP4, COPRS, SUZ12, ZNF207, MIR632, RAD51D, NLE1, SLFN11, SLFN12,
ENSG00000267321, PEX12, AP2B1, RPL23, SNORA21, PLXDC1, STAC2, FBXL20, AC005288.1, MED1, STARD3, ERBB2, PGAP3, MIEN1, ORMDL3, LRRC3C, AC090844.2, GSDMA, PSMD3, CASC3, WIPF2, RARA, ENSG00000287644, P3H4, ODAD4,
CNP, KCNH4, CAVIN1, ATP6V0A1, NAGLU, ENSG00000266929, HSD17B1-AS1, COASY, MLX, TUBG1, RETREG3, EZH1, CNTD1, COA3, LINC00910, ENSG00000288909, ARL4D, ETV4, MEOX1, TMEM101, G6PC3, HROB, UBTF, RUNDC3A, SLC25A39,
LOC124904009, FAM171A2, GPATCH8, KIF18B, C1QL1, ACBD4, ENSG00000233483, ENSG00000267278, MAP3K14, KANSL1, EFCAB13, ENSG00000263293, LRRC46, MRPL10, SCRN2, SP6, TTLL6, CALCOCO2, ATP5MC1, SNF8, ENSG00000289021, PHOSPHO1, FLJ40194, PHB1, NXPH3,
SPOP, SLC35B1, AC015795.1, DLX4, ACSF2, SPATA20, ANKRD40, LUC7L3, TOB1, TOB1-AS1, NME2, MBTD1, UTP18, MMD, PCTP, DGKE, C17orf67, TRIM25, AC015912.3, SCPEP1, AKAP1, MRPS23, SRSF1, ENSG00000266086, DYNLL2,
DYNLL2-DT, SUPT4H1, ENSG00000290039, TRIM37, LOC124904039, SMG8, DHX40, CLTC, AC091271.1, VMP1, PTRH2, TUBD1, RPS6KB1, LOC100996660, AC025048.7, USP32, APPBP2, ENSG00000259349, PPM1D, TBX2, AC005746.2, ENSG00000267280, INTS2, MED13, ENSG00000289293,
KCNH6, STRADA, CCDC47, DDX42, SMARCD2, ERN1, ENSG00000289957, SNORD104, SNHG25, SNORA50C, ENSG00000281311, TEX2, POLG2, DDX5, CEP95, AMZ2P1, PSMD12, NOL11, ENSG00000237854, LOC124904048, ENSG00000291214, AMZ2, AC005332.1, WIPI1, PRKAR1A,
KCNJ2, KCNJ2-AS1, SOX9, SOX9-AS1, ENSG00000227036, SLC39A11, COG1, VCF1, MTNAP1, CDC42EP4, TTYH2, MGC16275, NHERF1, ENSG00000266036, MIR3615, FDXR, CDR2L, MRPL58, ARMC7, NT5C, ENSG00000279035, SUMO2, GRB2, ENSG00000265342, MIR3678,
TMEM94, CASKIN2, TSEN54, LLGL2, RECQL5, SAP30BP, GALK1, WBP2, TRIM65, AC087289.2, MRPL38, FBF1, ACOX1, TEN1, TEN1-CDK3, EXOC7, FOXJ1, RNF157-AS1, AANAT, UBE2O, RHBDF2, PRCD, ST6GALNAC2, LOC105274304, MXRA7,
AC005837.4, JMJD6, METTL23, MFSD11, SRSF2, MIR636, TNRC6C, TMC6, SYNGR2, BIRC5, SOCS3, SOCS3-DT, PGS1, USP36, TIMP2, CANT1, ENGASE, CBX4, EIF4A3, ENSG00000279259, AC120024.1, SLC38A10, BAHCC1, ACTG1, FAAP100,
NPLOC4, TSPAN10, MCRIP1, P4HB, ARHGDIA, ANAPC11, ALYREF, SIRT7, ASPSCR1, DCXR, DCXR-DT, GPS1, RFNG, CSNK1D, ENSG00000287737, AC132872.1, LINC01970, CYBC1, AC132938.6, TBCD, USP14, TYMS, ENSG00000176912, YES1, AP000894.4,
MYL12A, AP005329.3, LINC00667, ENSG00000264575, AP001496.2, MTCL1, ANKRD12, NDUFV2-AS1, TWSG1, TWSG1-DT, AP001033.3, RALBP1, VAPA, AC006238.1, NAPG, PIEZO2, CHMP1B, IMPA2, AFG3L2, PRELID3A, PSMG2, CEP76, SEH1L, RNMT, MIMS1,
ESCO1, ABHD3, MIB1, RBBP8, AC090912.1, MIR4741, RMC1, NPC1, CABYR, OSBPL1A, SS18, TAF4B, RNF138, ENSG00000265008, MAPRE2, ZNF397, ZNF24, INO80C, ENSG00000267140, ENSG00000289891, RMP24, ENSG00000278986, RPRD1A, ELP2, SLC39A6,
ENSG00000288917, TPGS2, KIAA1328, EPG5, ATP5F1A, HAUS1, ARK2N, HDHD2, C18orf32, AC100778.3, MIR1539, ACAA2, SCARNA17, ENSG00000252139, ENSG00000267322, CFAP53, MBD1, CXXC1, MBD2, POLI, ENSG00000277324, TCF4, LOC105372126, TXNL1, WDR7,
NARS1, NEDD4L, MALT1, MALT1-AS1, LMAN1, PMAIP1, ZCCHC2, PHLPP1, KDSR, KDSR-DT, SERPINB8, LOC105372165, TMX3, TIMM21, FBXO15, AC090398.2, TXNL4A, RBFA, AC090360.1, ADNP2, MIER2, SHC2, CDC34, BSG, ENSG00000267751,
RNF126, FSTL3, MED16, RNU6-9, TMEM259, POLR2E, SBNO2, CIRBP, FAM174C, PWWP3A, DAZAP1, C19orf25, UQCR11, ENSG00000267059, ATP8B3, KLF16, AC012615.1, ABHD17A, ADAT3, SCAMP4, CSNK1G2, IZUMO4, MOB3A, PLEKHJ1, SF3A2,
MIR6789, SPPL2B, LSM7, GADD45B, GNG7, THOP1, ZNF554, ZNF556, TLE6, TLE2, FZR1, TBXA2R, CACTIN-AS1, TJP3, EEF2, PIAS4, MAP2K2, SIRT6, ANKRD24, CHAF1A, UBXN6, PLIN5, MYDGF, DPP9-AS1, DPP9,
TICAM1, KDM4B, LOC105372253, SAFB2, SAFB, HSD11B1L, MICOS13, CATSPERD, LONP1, DUS3L, NRTN, NDUFA11, ENSG00000267740, RANBP3, RANBP3-DT, ENSG00000284490, CLPP, AC011491.3, KHSRP, SLC25A23, TNFSF9, CD70, SH2D3A, ZNF557, MBD3L3
